Gene list: Colon HT-29 BTO:0000182 HT29 CRC65
Species: Homo sapiens
Database: Enrichr library ProteomicsDB 2020
Set type: proteins with high abundance in a cell line or tissue by mass spectrometry
Resource: https://www.proteomicsdb.org/

Genes (430):
ABCC3, ABHD10, ACACA, ACBD3, ACP6, ACSM3, ADAM15, ADAM9, ADAP1, ADAT1, ADI1, AEBP2, AFF4, AGMAT, AGPAT2, AGR2, AGRN, AKR1B10, AKR7A3, ALDH1A1, ALG13, ALKBH3, ANKRD54, ANXA11, APLP2,
ARFIP1, ARFIP2, ARHGAP12, ARHGAP23, ARHGAP29, ARHGAP32, ARHGAP35, ARHGEF16, ARHGEF35, ARHGEF5, ARK2N, ARVCF, ASL, ASPH, ATN1, ATP1B1, ATP7A, ATP9A, AVL9, B3GNT2, BAIAP2L1, BCAS1, BCOR, BKGD, BOLA1,
C17orf75, C19orf33, C1GALT1C1, C1orf116, CA9, CALB2, CBFA2T2, CD320, CDAN1, CDC25B, CDC25C, CDC42SE1, CDK8, CEACAM6, CERS2, CGREF1, CHCHD1, CHCHD10, CHKA, CHORDC1, CHPT1, CHRAC1, CINP, CISD3, CKB,
CLDN3, CLDN4, CLIC3, CLINT1, CMPK1, CMTM4, COBLL1, COMT, COX19, CRABP2, CRIP1, CRIPT, CRTC2, CTNND1, CTTN, CWC25, DDAH1, DGAT1, DGKH, DHRS11, DHRS3, DHX32, DNAAF10, DNAJC10, DNAJC25,
DNAJC5, DNM1, DPY19L1, DSTN, DTYMK, DVL3, EFNB1, EFNB2, EI24, EIF1AX, EIF3J, ELF2, ELF3, EMD, EML4, ENTPD6, EPB41L1, EPC1, EPCAM, EPHB4, EPS8, EPS8L1, EPS8L2, EPS8L3, ERBB3,
ERF, ERLEC1, ETFB, EVI5, EXPH5, FAAH, FAAP100, FAM117B, FBXO11, FBXO45, FCER1G, FDPS, FERMT1, FHIP1B, FKBP4, FOXP4, FPGT, FRK, FUT4, FXYD3, GALNT3, GCHFR, GCLC, GDPGP1, GFPT1,
GIPC1, GLB1L2, GNB1L, GOLM2, GON4L, GPATCH2, GPRC5A, GPX2, GRPEL1, GSR, GTF2IRD1, HDHD3, HMGCS2, HOOK1, HPDL, HPGD, HRAS, HSCB, HSD17B2, HSPH1, ICA1, IGFBP4, IMPA2, IMPDH1, INO80C,
IRF2BP2, ITFG2, ITGB4, ITGB8, ITPR3, JMJD7, KDM6A, KIAA1586, KIF1B, KLC2, KLC4, KLF5, KRTCAP3, LAD1, LARP6, LATS1, LCLAT1, LGALS4, LIMA1, LIN54, LMBRD2, LMO7, LPCAT2, LPIN2, LSR,
LTBR, LYST, MACO1, MAF1, MAGI3, MAL2, MANBAL, MANSC1, MAP3K1, MAPK13, MAPK8IP3, MARK2, MCL1, MET, MICALL2, MKRN1, MMACHC, MPZL1, MRPL14, MRPL33, MRPL42, MRPS18A, MRPS33, MST1R, MTAP,
MTMR10, MTMR2, MTUS1, MYH14, MYO10, MYO19, MZT1, NABP2, NBEAL1, NDEL1, NDRG1, NEO1, NF1, NFKBIB, NHERF2, NHSL3, NR2F6, NUDT15, OTUD7B, PAFAH1B3, PAK4, PATJ, PCBD1, PCDH1, PCGF3,
PCMTD1, PDE3B, PDPK1, PDXDC1, PDYN, PDZD8, PEX1, PEX13, PFN2, PGS1, PHF12, PHF21A, PHLDA2, PI4KB, PIAS1, PIR, PKIB, PLCD3, PLEK2, PLEKHA6, PLEKHA7, PLXNA2, PMM1, PNPLA2, PODXL2,
POLI, POLL, PPFIA1, PPME1, PROM2, PRR12, PRR15, PRR15L, PSPH, PTRH1, PTS, PYGO2, PYROXD1, R3HDM4, RAB11A, RAB11FIP4, RAB20, RAB25, RAB3IP, RABAC1, RAD51, RAD51AP1, RALGAPA2, RAP1GAP, RASSF7,
RBM47, REEP6, REPS2, REST, RGL2, RHPN2, RNF168, RNF2, RPAP2, RPL29, RPS21, RPS27, RPS6KA4, RSAD1, RTN3, RUSC1, S100A11, S100A14, S100A6, S100P, SACK1B, SAR1B, SBF2, SCAMP3, SCAP,
SDC4, SDCBP, SEC22A, SEMA4B, SENP6, SERINC3, SH2D3A, SH2D4A, SHC1, SHROOM2, SLC25A1, SLC27A2, SLC2A1, SLC31A1, SLC35A1, SLC35A2, SLC35F2, SLC39A1, SLC67A1, SLC9A8, SMAD3, SMAD5, SMYD2, SNX33, SOWAHC,
SPG21, SPHK2, SPINT1, SPINT2, SQLE, SREBF2, SS18L2, SSH3, ST14, ST3GAL4, STAP2, STARD13, STIM2, STK39, SULT2B1, SUMO1, SYAP1, TADA1, TAF6L, TALDO1, TANC1, TAPT1, TATDN1, TBX3, TCEA3,
TDRKH, TEAD1, TINAGL1, TJP2, TM9SF3, TM9SF4, TMEM123, TMEM128, TMEM161B, TMEM181, TMEM223, TMEM41B, TMEM51, TMEM59, TMSB10, TNS4, TOM1L1, TP53I11, TPCN1, TPRG1L, TRAM1, TRERF1, TRMU, TSEN34, TSPAN1,
TTC21B, TUBG1, TUFT1, TYW1, UBQLN4, UGDH, UGT1A6, UGT8, UMPS, UVSSA, VPS13B, VPS37B, WDR45, WDTC1, WIPF2, WLS, YY1AP1, ZBTB2, ZBTB7B, ZDHHC20, ZDHHC3, ZDHHC6, ZFAND2B, ZHX1, ZKSCAN1,
ZNF579, ZNF629, ZNF770, ZNF773, ZNHIT2
